Phenotype: Pituitary prolactin cell adenoma
Species: Homo sapiens
Database: Human Phenotype Ontology gene annotations
Description: A type of pituitary adenoma originating in prolactin secreting cells. This kind of adenoma is characterized by overproduction of prolactin, and may cause loss of menstrual periods and breast milk production in women.
Identifier: HP:0006767
Synonyms: Pituitary prolactinoma; Prolactin-secreting pituitary adenoma; Prolactinoma
Parent terms: is a Pituitary adenoma

Genes with this phenotype in their diseases (6):
- AIP (AHR interacting HSP90 co-chaperone): Pituitary gigantism (ORPHA:99725, frequent); Acromegaly (ORPHA:963, occasional); growth hormone secreting pituitary adenoma 1 (OMIM:102200, 20/20)
- CDKN1B (cyclin dependent kinase inhibitor 1B): Multiple endocrine neoplasia type 1 (ORPHA:652, frequent); Multiple endocrine neoplasia type 4 (ORPHA:276152, frequent)
- CDKN2B (cyclin dependent kinase inhibitor 2B): Multiple endocrine neoplasia type 1 (ORPHA:652, frequent)
- GPR101 (G protein-coupled receptor 101): Acromegaly (ORPHA:963, occasional)
- MEN1 (menin 1): Multiple endocrine neoplasia type 1 (ORPHA:652, frequent); Pituitary gigantism (ORPHA:99725, frequent); Insulinoma (ORPHA:97279, frequent); 1 more
- YY1 (YY1 transcription factor): Insulinoma (ORPHA:97279, frequent)
